# autosomal dominant intellectual developmental disorder 73

Organism: Mus musculus
Source: Alliance of Genome Resources disease annotations
Evidence codes: IEA electronic annotation

An autosomal dominant intellectual developmental disorder characterized by impaired intellectual development that ranges from mild to severe, speech delay, behavioral abnormalities, and nonspecific dysmorphic facial features that has material basis in heterozygous mutation in the TAF4 gene on chromosome 20q13.

Associated genes (1):
- Taf4 (TATA-box binding protein associated factor 4): implicated via orthology, IEA based on TAF4 (Hsa)

Identifier: DOID:0061046
Synonyms: MRD73; T4ND; TAF4-RELATED DISORDERS; TAF4-related NDD; TAF4-related neurodevelopmental disorder
Parent terms: is a autosomal dominant intellectual developmental disorder
